Organism: Homo sapiens
Source: Harmonizome dataset Roadmap Epigenomics Histone Modification Site Profiles
Set type: histone modification site profile
Association: gene-histone modification site profile associations by modification of histone near gene in cell or tissue
Measurement: histone DNA-binding by ChIP-seq

Genes (16):
- LOC100506730 (uncharacterized LOC100506730)
- LOC645949
- MIR548AJ2 (microRNA 548aj-2)
- NOS3 (nitric oxide synthase 3)
- OR2L1P (olfactory receptor family 2 subfamily L member 1 pseudogene)
- OR2L2 (olfactory receptor family 2 subfamily L member 2)
- OR4K17 (olfactory receptor family 4 subfamily K member 17)
- OR5AP2 (olfactory receptor family 5 subfamily AP member 2)
- OR5M1 (olfactory receptor family 5 subfamily M member 1)
- OR9G1 (olfactory receptor family 9 subfamily G member 1)
- OR9G9 (olfactory receptor family 9 subfamily G member 9)
- ROCK1P1 (Rho associated coiled-coil containing protein kinase 1 pseudogene 1)
- TIGD7 (tigger transposable element derived 7)
- ZNF137P (zinc finger protein 137, pseudogene)
- ZNF75A (zinc finger protein 75A)
- ZNF793 (zinc finger protein 793)

Gene set: H3K9me3_CD4+ CD25- CD45RO+ Memory Primary Cells
